Organism: Sus scrofa
Source: Gene Ontology annotations
Aspect: molecular function
Evidence codes: EXP inferred from experiment; IBA biological aspect of ancestor; IEA electronic annotation

Genes annotated directly (2):
- O19074: enables, EXP PMID:8647250; IEA; IBA
- CMAH (cytidine monophospho-N-acetylneuraminic acid hydroxylase): enables, IEA

GO term: CMP-N-acetylneuraminate monooxygenase activity
Catalysis of the reaction: CMP-N-acetyl-beta-neuraminate + 2 Fe(II)-[cytochrome b5] + 2 H+ + O2 = CMP-N-glycoloyl-beta-neuraminate + 2 Fe(III)-[cytochrome b5] + H2O.
Identifier: GO:0030338
Synonyms: CMP-N-acetylneuraminic acid hydroxylase activity
Parent terms: is a oxidoreductase activity, acting on paired donors, with incorporation or reduction of molecular oxygen, another compound as one donor, and incorporation of one atom of oxygen
